PD227713
Homo sapiens, Probes & Drugs

Targets (12):
- ALDH1A1 (aldehyde dehydrogenase 1 family member A1): biochemical pActivity 5.1
- FFP: biochemical pActivity 5.15
- FBXO3 (F-box protein 3): biochemical pActivity 4.95
- FTL (ferritin light chain): biochemical pActivity 4.55
- HSD17B10 (hydroxysteroid 17-beta dehydrogenase 10): biochemical pActivity 5.1
- TGR: biochemical pActivity 4.7
- ALDOA (aldolase, fructose-bisphosphate A): biochemical pActivity 4.3
- KDM4E (lysine demethylase 4E): biochemical pActivity 4.4
- AMPC: biochemical pActivity 4.25
- MAPT (microtubule associated protein tau): biochemical pActivity 4.5
- HPGD (15-hydroxyprostaglandin dehydrogenase): biochemical pActivity 4.5
- ALOX15 (arachidonate 15-lipoxygenase): biochemical pActivity 4.8
